distal arthrogryposis type 1A
Rattus norvegicus, Rat Genome Database disease ontology annotations

A distal arthrogryposis type 1 that has material basis in heterozygous mutation in the TPM2 gene on chromosome 9p13.3.

Identifier: DOID:0111597
Synonyms: DA1A
Parent terms: is a autosomal dominant disease; is a distal arthrogryposis type 1
Evidence codes: ISO sequence orthology

Genes annotated directly (3):
- Cntnap1 (contactin associated protein 1): ISO from ClinVar PMID:25741868
- Met (MET proto-oncogene, receptor tyrosine kinase): ISO from ClinVar
- Tpm2 (tropomyosin 2): ISO from OMIM; ISO from ClinVar PMID:16199547
